Organism: Homo sapiens
Source: Orphanet rare diseases and associated genes

Associated genes (1):
- ANO6 (anoctamin 6): disease-causing germline mutation(s), PMID:21107324 PMID:21511967

Disease: Scott syndrome
Scott syndrome is an extremely rare congenital hemorrhagic disorder characterized by hemorrhagic episodes due to impaired platelet coagulant activity.
Identifier: ORPHA:806
Parent terms: is a Rare hemorrhagic disorder due to a qualitative platelet defect
